plate tap reflex variant
Caenorhabditis elegans, WormBase phenotype annotations

Animals exhibit variations in their response to substrate vibration compared to control.

Identifier: WBPhenotype:0004027
Parent terms: is a mechanosensation variant

Genes whose perturbation gives this phenotype (9):
- C27H5.10 (ncRNA): (allele) WBPaper00038487
- C27H5.9 (ncRNA): (allele) WBPaper00038487
- fax-1 (Nuclear hormone receptor family member fax-1): (allele) WBPaper00038487
- klp-15 (Kinesin motor domain-containing protein): (allele) WBPaper00038487
- mec-4 (Degenerin mec-4): (allele) WBPaper00038487
- pde-4 (Phosphodiesterase;putative 3',5'-cyclic-AMP phosphodiesterase pde-4): (allele) WBPaper00038487
- pdl-1 (Phosphodiesterase delta-like protein): (allele) WBPaper00038487
- rab-18 (Ras-related protein Rab-18): (allele) WBPaper00038487
- zip-5 (BZIP domain-containing protein): (allele) WBPaper00038487
